# Glycerophospholipid metabolism

Organism: Danio rerio
Source: FishEnrichr library KEGG 2019
Set type: genes taking part in a curated pathway

Genes (98):
- ache (acetylcholinesterase (Yt blood group))
- adprm (ADP-ribose/CDP-alcohol diphosphatase, manganese dependent)
- agpat2 (1-acylglycerol-3-phosphate O-acyltransferase 2 (lysophosphatidic acid acyltransferase, beta))
- agpat3 (1-acylglycerol-3-phosphate O-acyltransferase 3)
- agpat4 (1-acylglycerol-3-phosphate O-acyltransferase 4 (lysophosphatidic acid acyltransferase, delta))
- agpat5 (1-acylglycerol-3-phosphate O-acyltransferase 5 (lysophosphatidic acid acyltransferase, epsilon))
- agpat9l (1-acylglycerol-3-phosphate O-acyltransferase 9, like)
- cdipt (CDP-diacylglycerol--inositol 3-phosphatidyltransferase (phosphatidylinositol synthase))
- cds1 (CDP-diacylglycerol synthase 1)
- cds2 (CDP-diacylglycerol synthase (phosphatidate cytidylyltransferase) 2)
- cept1b (choline/ethanolamine phosphotransferase 1b)
- chata (choline O-acetyltransferase a)
- chka (choline kinase alpha)
- chkb (choline kinase beta)
- chpt1 (choline phosphotransferase 1)
- crls1 (cardiolipin synthase 1)
- dgkaa (diacylglycerol kinase, alpha a)
- dgkb (diacylglycerol kinase, beta)
- dgke (diacylglycerol kinase, epsilon)
- dgkh (diacylglycerol kinase, eta)
- dgki (diacylglycerol kinase, iota)
- dgkza (diacylglycerol kinase, zeta a)
- etnk1 (ethanolamine kinase 1)
- etnk2 (ethanolamine kinase 2)
- etnppl (ethanolamine-phosphate phospho-lyase)
- gnpat (glyceronephosphate O-acyltransferase)
- gpam (glycerol-3-phosphate acyltransferase, mitochondrial)
- gpat2 (glycerol-3-phosphate acyltransferase 2, mitochondrial)
- gpat3 (glycerol-3-phosphate acyltransferase 3)
- gpat4 (glycerol-3-phosphate acyltransferase 4)
- gpcpd1 (glycerophosphocholine phosphodiesterase 1)
- gpd1a (glycerol-3-phosphate dehydrogenase 1a)
- gpd1b (glycerol-3-phosphate dehydrogenase 1b)
- gpd1c (glycerol-3-phosphate dehydrogenase 1c)
- gpd1l (glycerol-3-phosphate dehydrogenase 1 like)
- gpd2 (glycerol-3-phosphate dehydrogenase 2 (mitochondrial))
- lcat (lecithin-cholesterol acyltransferase)
- lclat1 (lysocardiolipin acyltransferase 1)
- lpcat1 (lysophosphatidylcholine acyltransferase 1)
- lpcat2 (lysophosphatidylcholine acyltransferase 2)
- lpcat3 (lysophosphatidylcholine acyltransferase 3)
- lpcat4 (lysophosphatidylcholine acyltransferase 4)
- lpgat1 (lysophosphatidylglycerol acyltransferase 1)
- lpin1a (lipin 1a)
- lpin1b (lipin 1b)
- lpin2 (lipin 2)
- lypla1 (lysophospholipase 1)
- lypla2 (lysophospholipase 2)
- mboat1 (membrane bound O-acyltransferase domain containing 1)
- mboat2a (membrane bound O-acyltransferase domain containing 2a)
- mboat2b (membrane bound O-acyltransferase domain containing 2b)
- mboat7 (membrane bound O-acyltransferase domain containing 7)
- pcyt1aa (phosphate cytidylyltransferase 1A, choline a)
- pcyt1ab (phosphate cytidylyltransferase 1A, choline b)
- pcyt1ba (phosphate cytidylyltransferase 1B, choline a)
- pcyt1bb (phosphate cytidylyltransferase 1B, choline b)
- pcyt2 (phosphate cytidylyltransferase 2, ethanolamine)
- pemt (phosphatidylethanolamine N-methyltransferase)
- pgs1 (phosphatidylglycerophosphate synthase 1)
- phospho1 (phosphoethanolamine/phosphocholine phosphatase 1)
- phykpl (5-phosphohydroxy-L-lysine phospho-lyase)
- pisd (phosphatidylserine decarboxylase)
- pla2g10 (phospholipase A2 group X)
- pla2g12a (phospholipase A2, group XIIA)
- pla2g12b (phospholipase A2, group XIIB)
- pla2g15 (phospholipase A2, group XV)
- pla2g1b (phospholipase A2, group IB (pancreas))
- pla2g3 (phospholipase A2 group III)
- pla2g4aa (phospholipase A2, group IVAa (cytosolic, calcium-dependent))
- pla2g4ab (phospholipase A2, group IVAb (cytosolic, calcium-dependent))
- pla2g4f.1 (phospholipase A2, group IVF, tandem duplicate 1)
- pla2g4f.2 (phospholipase A2, group IVF, tandem duplicate 2)
- pla2g6 (phospholipase A2, group VI (cytosolic, calcium-independent))
- pld1a (phospholipase D1a)
- pld1b (phospholipase D1b)
- pld2 (phospholipase D2)
- pld3 (phospholipase D family member 3)
- plpp1a (phospholipid phosphatase 1a)
- plpp2a (phospholipid phosphatase 2a)
- plpp2b (phospholipid phosphatase 2b)
- plpp3 (phospholipid phosphatase 3)
- plpp4 (phospholipid phosphatase 4)
- plpp5 (phospholipid phosphatase 5)
- pmt (phosphoethanolamine methyltransferase)
- pnpla6 (patatin-like phospholipase domain containing 6)
- pnpla7b (patatin-like phospholipase domain containing 7b)
- ppap2d (phosphatidic acid phosphatase type 2D)
- proca1 (protein interacting with cyclin A1)
- ptdss1a (phosphatidylserine synthase 1a)
- ptdss1b (phosphatidylserine synthase 1b)
- ptdss2 (phosphatidylserine synthase 2)
- rarres3l (retinoic acid receptor responder 3-like)
- selenoi (selenoprotein I)
- si:ch211-168k14.2 (si:ch211-168k14.2)
- si:ch211-214p16.3
- si:ch73-55i23.1 (si:ch73-55i23.1)
- si:dkey-172j4.3 (si:dkey-172j4.3)
- tafazzin (tafazzin, phospholipid-lysophospholipid transacylase)
